# cell cortex of growing cell tip

Organism: Candida albicans SC5314
Source: Gene Ontology annotations
Aspect: cellular component
Evidence codes: IBA biological aspect of ancestor; IEA electronic annotation

Any cell cortex that is part of a growing cell tip.

Genes annotated directly (1):
- SPA2 (Spa2p): is active in, IBA

Genes annotated directly: located in, IEA (10):
CAALFM_C600260WA CAS4 CDC24 CDC42 GLC7 GSC1 MYO2 RHO1 SEC6 SEC8

Identifier: GO:1902716
Synonyms: cell cortex of growing cell end
Parent terms: is a cell cortex of cell tip; part of growing cell tip
